Organism: Rattus norvegicus
Source: miEAA, GO Annotations indirect mature

microRNAs (12):
rno-miR-132-3p, rno-miR-141-3p, rno-miR-216a-5p, rno-miR-21-5p, rno-miR-145-5p, rno-miR-26a-5p, rno-miR-26b-5p, rno-miR-133a-5p, rno-miR-144-3p, rno-miR-212-3p, rno-miR-21-3p, rno-miR-351-5p

microRNA set: negative regulation of cell size (GO:0045792)
